Organism: Mus musculus
Source: MSigDB 2026.2.Mm, GO biological process

Members (474):
Rims4 Prkn Rabgef1 Ncdn Rnf34 Wdr44 Arhgap8 Sh3tc2 Vps4b Stxbp5l Yipf5 Cartpt Pdpk1 Ms4a2 Znrf1 Fbxl20 Nsf Mapk3 Tsg101 Il4 Mkln1 Unc13a Ntf3 Abr Syt9
Cadps2 Hfe Grik5 Cdk5 Nrxn1 Snca Drd4 Pls3 Ppp3ca Lypd10 Hyal3 Atp2c1 Rabep1 Smcr8 Pard3 Popdc1 Itgb2 Calm2 P2ry2 Casp3 Pla2g6 Epb41l1 Cdk5r2 Smpd3 Arhgap44
Vps11 Cacna1e Ncs1 Hap1 Vtn Rab3a Gpx5 Anxa1 Htr1b D6Wsu163e Atp2a2 Dtnbp1 Slc35d3 Syt12 Chmp3 Cplx3 Pdcd6ip Ptpn5 Syt3 Cplx1 Tbc1d5 Cd2ap Rims2 Snf8 Doc2a
Hamp2 Rab33b Gsg1l Fgr Syt13 Doc2b Cacna1h Ccdc32 Dkk1 Syt11 Myo5a Syn1 Rab5a Pla2g3 Hgs Syne1 Rims3 Calm1 Rint1 Rab2b Pkdcc Apoc1 Exoc2 Erc2 Dnajc6
Bcr Znrf2 Lrrtm2 Pram1 Hip1 Unc13b Mtmr2 Atp9a Angpt1 Sdcbp Mbtps1 Prkca Pgap1 S100a10 Sele Cd84 Rdx Ldlrap1 Cd300a Vegfa Il13 Exph5 Kcnh1 Il1rapl1 Ankrd13b
Serpine1 Cask Trf Ndrg4 Eipr1 Dennd10 C9orf72 Fga Glrx Ighe Snap23 Rufy4 Ccl21a Ankrd13d Rnf216 Doc2g Snapin Fcer1g Prkar1b Sh3glb1 Stxbp1 Rap1b Ppfia2 Fgg Foxf1
Lrrtm1 Pclo Lrrk2 Fes Il4ra Adipoq Rab11a Dnm1l Dnajc5 Sgip1 Sfrp4 Baiap3 Scrn1 Hip1r Ehd1 Septin5 Dnajc13 Rab3gap1 Tbc1d4 Rab27b Syt7 Ppp3r1 Ccl19 Rin3 Map2k1
Cd177 Cacna1d P2rx1 Calm3 Lamp1 Map2k2 Lgi3 Kif3a Slamf1 Mtmr4 Commd1 Stxbp3 Hpca Clu Coro1a Syk Pip5k1c Synj1 Cspg5 Hamp Crhr1 Tcp11 P2ry1 Lpar1 Tac1
Pacsin1 Sv2c Cplane2 Sirt2 Shisa5 Bicd1 Braf Ankrd27 Lyn Cacna1a Itgb2l Usp7 Drd3 Susd4 B2m Ap2m1 Rab3c Cbl Arf1 Cplx2 Notch1 Ap2a1 Src Mdm2 Rac2
Aldh7a1 Ighm Sytl4 Itsn1 Cnst Rab3b Drd2 Itgam Syt17 Sh3gl2 Snap91 Git2 Stx18 Mc5r Apoc3 Prkcb Dvl1 Abca2 Iqsec2 Fgb Rnf220 Scamp5 P2ry4 Syt8 Rimbp2
C3 Nrg1 Rab25 Ubqln2 Unc119 Trim9 Tspan7 Nlgn1 Dab2 P2rx7 Psen1 Snx3 Gripap1 Rapgef4 Adra2a Cd160 Stxbp2 Efnb2 Plcg2 Akap5 Wnt3a Septin4 Syt5 Rap1a Rala
Tbc1d20 Cav3 Rab11fip3 App Stx1b Vac14 Vsnl1 Arrb1 Wdr41 Aak1 Gab2 Htr1d Clasp1 Dlg4 Msn Snx4 Pou5f1 Prepl Gpr151 Ush1g Grem1 Ceacam1 Slc10a4 Actn2 Zp3
Cdk5r1 Aplnr Akt1 Necab2 Iqsec1 Tamalin Npy1r Mapk1 Vamp1 Stx1a Git1 Nckap1l Iqsec3 Rack1 Pfn2 Fbxo45 Ptpn23 Snap29 Cblb Cacna1g Napb Atad1 Prkaa1 Smap1 Ophn1
Pllp Arhgap1 Kcnb1 Wdr54 Tpcn2 Sv2b Snx12 Ezr Cbarp Wnt7a Dgkd Tprg1l Csk Chmp2a Pla2g4a H1f1 Anxa2 Stam Prkcg Cln3 Ehd2 Gas1 Myo5b Flot1 Usp46
Gata2 Bsn Ap1g1 Rspo1 Spi1 Arc Rab29 Rab27a Rab26 Fcer1a Cadps Stx4a Acsl3 Insr Il13ra2 Scfd1 Gata1 Syt15 Fmr1 Cacna1i Pld2 Cplx4 Rab11b Erc1 Syt10
Prom2 Syt6 Lyplal1 Slc4a8 Cacnb4 Pick1 Vps18 Rab7 Ankrd13a Rnf139 Syt2 Zdhhc2 Cacna1b Unc13d Nedd4l Scrib Lypd11 Rest Vps4a Septin1 Magi2 Arhgdia Ptafr Lgals9 Rab15
Arrb2 Sdc4 Sphk2 Sh3gl3 Plk2 Arap1 Syt1 Atxn2 Ahi1 Apoc2 Pcsk9 Synj2bp Lyset Prrt2 P2rx2 Rab21 Atp13a2 Numb Sphk1 Egf Lrp1 Ccr2 Nedd4 Pld1 Use1
Bcl2l1 Neu3 Mical1 Lypla1 Rab9 Abca3 Rph3a Dnm2 Rims1 Cd63 Gnai2 C2cd5 Pla2g4e Stxbp5 Vamp8 Nf2 Rab37 Itgb3 Adora3 Abhd17a Bmp2k Apela Mib2 Arfip1 Kif5b
Vamp2 F2rl1 Syt4 Apln Sdc1 Rph3al Wasl Hmox1 Snap25 Inpp5f Clasp2 Picalm Rab3d Lrpap1 Vamp4 Ccr7 Npy Dync1li1 Slc30a8 Adora2b Sorl1 Bet1l Tnk2 Ppt1

Gene list: GOBP_REGULATION_OF_VESICLE_MEDIATED_TRANSPORT
regulation of vesicle-mediated transport
Exact source: GO:0060627
